Organism: Drosophila melanogaster
Source: GTRD 18.06 (part 1 of 2)
Method: at least one ChIP-seq meta-cluster of the factor in the promoter, -1000 to +100 bp from the transcription start site

Bound genes (3433):
14-3-3epsilon, 14-3-3zeta, 5-HT7, a, ab, Abca3, Abcd3, abd-A, Abd-B, Abl, Ac13E, Ac76E, Ac78C, Acadvl, Acbp1, Acbp2, ACC, AcCoAS, Ace, Acox57D-d, Acox57D-p, Acsl, Act57B, Act5C, Act87E,
Actn, Ada3, Adar, Adf1, Adgf-A, Adgf-A2, Adk3, adp, Adsl, Adss, Ae2, AGBE, AGO1, Agpat3, Ahcy, AIMP1, Ak3, Akap200, akirin, Akr1B, Akt, Alas, Ald1, Aldh, Aldh-III,
Aldh7A1, Alg1, Alh, Alp12, Alp4, alph, alpha-Cat, alpha-Est1, alpha-Est10, alpha-Est7, alpha-Est8, alpha-Est9, alpha-Man-Ia, alpha-Man-IIb, alphaTub84B, alt, Ama, amon, AMPdeam, Amph, AMPKalpha, amrt, Amun, amx, ana,
ana3, Ance, anchor, Ankle2, Ant2, Antp, AnxB10, AnxB11, AnxB9, aop, aos, AOX1, ap, AP-1gamma, Apc, Apoltp, app, Aps, apt, Apt1, ara, aralar1, Arc1, Arc2, Arf1,
Arf6, ArfGAP3, Argk1, Arglu1, Argp, ari-1, arm, armi, Arp3, arr, Art4, asf1, ash2, AsnS, AspRS, asRNA:bsAS, asRNA:CR17025, asRNA:CR42547, asRNA:CR43243, asRNA:CR43257, asRNA:CR43425, asRNA:CR43426, asRNA:CR43467, asRNA:CR43481, asRNA:CR43629,
asRNA:CR43723, asRNA:CR43833, asRNA:CR43875, asRNA:CR43889, asRNA:CR43898, asRNA:CR43957, asRNA:CR44019, asRNA:CR44047, asRNA:CR44095, asRNA:CR44114, asRNA:CR44169, asRNA:CR44293, asRNA:CR44321, asRNA:CR44340, asRNA:CR44367, asRNA:CR44375, asRNA:CR44386, asRNA:CR44429, asRNA:CR44512, asRNA:CR44850, asRNA:CR44866, asRNA:CR44892, asRNA:CR44960, asRNA:CR44962, asRNA:CR44982,
asRNA:CR44989, asRNA:CR44996, asRNA:CR45026, asRNA:CR45108, asRNA:CR45121, asRNA:CR45132, asRNA:CR45134, asRNA:CR45135, asRNA:CR45142, asRNA:CR45175, asRNA:CR45257, asRNA:CR45281, asRNA:CR45341, asRNA:CR45396, asRNA:CR45481, asRNA:CR45518, asRNA:CR45520, asRNA:CR45525, asRNA:CR45549, asRNA:CR45612, asRNA:CR45623, asRNA:CR45714, asRNA:CR45738, asRNA:CR45804, asRNA:CR45868,
asRNA:CR45874, asRNA:CR45891, asRNA:CR45895, asRNA:CR45929, asRNA:CR46067, asRNA:CR46082, asRNA:CR46093, asRNA:CR46104, asRNA:CR46255, asRNA:CR46263, ast, Asx, Atat, Atet, Atg13, Atg18a, Atg5, Atg6, Atg8a, atl, atms, atos, ATP7, ATP8A, ATP8B,
Atpalpha, ATPCL, ATPsynB, ATPsynbeta, ATPsynC, ATPsynD, Atx2, Atxn7, aus, awd, Awh, Axn, axo, Axud1, B-H1, B-H2, B4, B52, bab2, babo, Bacc, Baldspot, ball, barr, baz,
Bbd, bbg, bbx, Bcat, bcd, bchs, bdg, bdl, Bdp1, bdwf, be, beat-Ia, beat-IIIc, bel, ben, Best1, Bet1, beta-Man, beta-Spec, betaTub56D, betaTub97EF, bgm, bi, BicD, Bicra,
Bin1, bin3, bip1, Blos4, blot, blow, blw, bmm, BNIP3, bnl, boca, bocks, BOD1, boi, bol, bon, bonsai, Boot, bora, BORCS5, BORCS6, BORCS7, bowl, br, brat,
Brca2, brk, bru2, bru3, brwl, bs, Bsg, btd, Btk, btn, Bub1, Buffy, bun, bves, Bx, by, c11.1, c12.1, c12.2, C15, C1GalTA, C3G, cact, cad, Cad86C,
Cad87A, Cad96Ca, CadN, Caf1-180, CAH3, CAHbeta, CalpA, CalpB, Calr, caly, Cam, CanB2, CAP, Capr, caps, capt, capu, cas, caup, Cbs, cbt, Ccdc114, Ccdc85, CCT4, CCT5,
CCT8, CD98hc, CDase, Cdc14, Cdc16, Cdc27, Cdc37, Cdep, CdGAPr, cdi, Cdk12, CDK2AP1, Cdk4, Cdk9, cdm, Cds, ced-6, CenB1A, CenG1A, Cerk, cerv, Cftr, cg, CG10011, CG10019,
CG10026, CG10055, CG10098, CG10151, CG10165, CG10184, CG10222, CG10283, CG10286, CG10311, CG10321, CG10343, CG10344, CG10347, CG10348, CG10359, CG10365, CG10376, CG10405, CG10413, CG10431, CG10433, CG10444, CG10462, CG10466,
CG10479, CG10508, CG10510, CG10512, CG10527, CG10543, CG10565, CG10581, CG10600, CG10631, CG10660, CG10663, CG10731, CG10737, CG10738, CG1074, CG10764, CG10863, CG10864, CG1092, CG10947, CG10949, CG10962, CG11030, CG11034,
CG11076, CG11089, CG11109, CG11151, CG11158, CG11170, CG11275, CG11357, CG11362, CG11367, CG11414, CG1142, CG1146, CG11474, CG11523, CG11537, CG11596, CG1161, CG11638, CG11655, CG11658, CG11679, CG11686, CG11699, CG11700,
CG11737, CG11779, CG11788, CG11790, CG11791, CG11825, CG11882, CG11883, CG11899, CG11961, CG11999, CG12010, CG12054, CG12065, CG12091, CG12104, CG12128, CG12171, CG12177, CG12194, CG12236, CG12237, CG12290, CG12321, CG12395,
CG12402, CG12541, CG12560, CG12576, CG12608, CG12643, CG12730, CG12744, CG12746, CG12768, CG12769, CG12828, CG12851, CG12880, CG12895, CG12896, CG12935, CG12974, CG12986, CG12991, CG13001, CG13004, CG13014, CG1307, CG13085,
CG13117, CG13124, CG13204, CG13220, CG13228, CG13252, CG13334, CG13339, CG13380, CG13398, CG13430, CG13484, CG13506, CG13531, CG1354, CG13560, CG13585, CG1360, CG13630, CG13631, CG13654, CG13760, CG13784, CG13795, CG13868,
CG13893, CG13895, CG13896, CG13907, CG13917, CG13921, CG13928, CG13937, CG13970, CG14042, CG14050, CG14053, CG14079, CG14085, CG14132, CG1416, CG14207, CG14223, CG14253, CG14273, CG14292, CG14339, CG14408, CG14411, CG14434,
CG14440, CG14441, CG14450, CG14478, CG14502, CG14629, CG14642, CG14645, CG14671, CG1468, CG14696, CG14710, CG14721, CG14757, CG14764, CG14767, CG14856, CG14965, CG14968, CG14982, CG14995, CG15019, CG15025, CG15027, CG15046,
CG15082, CG15083, CG15097, CG15098, CG15117, CG15120, CG1513, CG15211, CG15236, CG15247, CG1532, CG15365, CG1544, CG15445, CG15528, CG15601, CG15611, CG15695, CG15706, CG15717, CG1572, CG15739, CG15742, CG15743, CG15771,
CG15784, CG15822, CG15861, CG15877, CG15891, CG1607, CG1622, CG1628, CG1640, CG1648, CG16700, CG16717, CG1677, CG16779, CG16799, CG16903, CG16972, CG16989, CG17002, CG17032, CG17036, CG17059, CG17065, CG17075, CG17124,
CG17141, CG17224, CG17264, CG17292, CG17321, CG17327, CG17328, CG1737, CG17544, CG17570, CG17625, CG1764, CG17646, CG17681, CG17746, CG17754, CG17834, CG17841, CG1785, CG17896, CG17928, CG18011, CG1812, CG18135, CG18170,
CG1824, CG18547, CG18622, CG18659, CG18766, CG18809, CG1907, CG1910, CG1927, CG1943, CG1998, CG2003, CG2004, CG2017, CG2059, CG2065, CG2162, CG2201, CG2211, CG2225, CG2246, CG2310, CG2519, CG2641, CG2698,
CG2747, CG2765, CG2790, CG2811, CG2852, CG2865, CG2889, CG2906, CG2909, CG2921, CG2924, CG2930, CG2991, CG2993, CG30010, CG30015, CG30046, CG30089, CG3009, CG30099, CG30105, CG30154, CG30156, CG30159, CG30183,
CG30196, CG3021, CG30283, CG30289, CG3036, CG3038, CG30395, CG30466, CG30496, CG3061, CG31038, CG3104, CG31041, CG31075, CG31076, CG31098, CG31125, CG31140, CG31141, CG31145, CG31176, CG31211, CG31223, CG31224, CG31230,
CG31287, CG31337, CG31381, CG31407, CG31522, CG31523, CG31612, CG31626, CG31635, CG31637, CG31674, CG31676, CG3168, CG31688, CG31689, CG31705, CG31710, CG31729, CG31743, CG31759, CG31789, CG31808, CG31848, CG31886, CG3191,
CG32032, CG32066, CG32100, CG32115, CG32147, CG32161, CG32176, CG32182, CG32243, CG32262, CG32263, CG32264, CG32276, CG32313, CG32369, CG32407, CG32425, CG32436, CG32452, CG3246, CG32473, CG32486, CG32512, CG32547, CG32590,
CG32638, CG32645, CG32647, CG32679, CG3277, CG32772, CG32795, CG32813, CG32814, CG32816, CG32982, CG33090, CG33111, CG33116, CG33120, CG33144, CG33155, CG33169, CG33170, CG33181, CG33229, CG33298, CG33303, CG3337, CG33474,
CG33523, CG33635, CG33695, CG33725, CG3376, CG33791, CG3386, CG33914, CG33932, CG33947, CG34015, CG34033, CG34034, CG3407, CG34126, CG34132, CG34133, CG34136, CG34150, CG34164, CG34228, CG34232, CG34253, CG34288, CG34310,
CG34330, CG3434, CG34347, CG34370, CG34376, CG34386, CG34417, CG34459, CG3594, CG3609, CG3625, CG3638, CG3651, CG3655, CG3703, CG3719, CG3726, CG3735, CG3744, CG3764, CG3770, CG3788, CG3808, CG3815, CG3829,
CG3842, CG3860, CG3862, CG3902, CG3909, CG3918, CG3919, CG3961, CG3984, CG40045, CG4080, CG4174, CG4199, CG42238, CG42240, CG42258, CG42260, CG42307, CG42324, CG42327, CG42331, CG42336, CG42340, CG42342, CG42353,
CG4238, CG42394, CG42488, CG42496, CG42507, CG42516, CG42524, CG42561, CG42613, CG42637, CG42663, CG4267, CG42671, CG42673, CG42674, CG42675, CG42694, CG42699, CG42709, CG42724, CG42741, CG42747, CG42748, CG4278, CG42788,
CG42806, CG42837, CG4286, CG4291, CG4294, CG4297, CG43051, CG43074, CG43078, CG43102, CG43103, CG43116, CG4313, CG43155, CG43229, CG43293, CG43326, CG43341, CG43389, CG4360, CG43658, CG43693, CG43736, CG43759, CG43867,
CG43886, CG43954, CG44004, CG44006, CG44085, CG44088, CG44094, CG44194, CG44286, CG44325, CG4455, CG44838, CG4496, CG4497, CG45069, CG45085, CG45086, CG45087, CG45088, CG45092, CG45218, CG45263, CG45428, CG45544, CG4586,
CG4596, CG4598, CG4612, CG4615, CG4619, CG4629, CG4630, CG46301, CG46306, CG46309, CG46310, CG46311, CG46314, CG46315, CG46319, CG46321, CG46339, CG4666, CG4678, CG4733, CG4766, CG4842, CG4860, CG4887, CG4949,
CG4970, CG4991, CG5001, CG5002, CG5004, CG5033, CG5080, CG5087, CG5116, CG5151, CG5180, CG5191, CG5196, CG5250, CG5254, CG5290, CG5292, CG5346, CG5399, CG5439, CG5445, CG5446, CG5455, CG5535, CG5541,
CG5569, CG5611, CG5704, CG5707, CG5715, CG5721, CG5742, CG5776, CG5815, CG5828, CG5835, CG5849, CG5853, CG5885, CG5888, CG5913, CG5946, CG5953, CG5958, CG5973, CG6006, CG6040, CG6051, CG6073, CG6094,
CG6106, CG6126, CG6153, CG6163, CG6191, CG6231, CG6236, CG6287, CG6293, CG6294, CG6299, CG6310, CG6329, CG6330, CG6333, CG6356, CG6357, CG6418, CG6424, CG6428, CG6470, CG6565, CG6638, CG6656, CG6659,
CG6685, CG6693, CG6695, CG6770, CG6785, CG6788, CG6791, CG6847, CG6891, CG6912, CG6959, CG6961, CG6966, CG6983, CG7029, CG7071, CG7120, CG7139, CG7148, CG7149, CG7156, CG7168, CG7182, CG7220, CG7227,
CG7255, CG7272, CG7275, CG7322, CG7369, CG7370, CG7378, CG7379, CG7386, CG7408, CG7430, CG7458, CG7460, CG7484, CG7518, CG7530, CG7536, CG7565, CG7582, CG7627, CG7656, CG7694, CG7737, CG7744, CG7778,
CG7791, CG7872, CG7879, CG7888, CG7900, CG7920, CG7966, CG7985, CG7987, CG7991, CG8001, CG8003, CG8004, CG8026, CG8034, CG8046, CG8066, CG8112, CG8132, CG8149, CG8155, CG8173, CG8180, CG8187, CG8206,
CG8230, CG8249, CG8272, CG8281, CG8301, CG8312, CG8314, CG8399, CG8414, CG8419, CG8468, CG8500, CG8531, CG8539, CG8547, CG8635, CG8642, CG8671, CG8726, CG8788, CG8814, CG8839, CG8841, CG8892, CG8929,
CG9003, CG9008, CG9016, CG9062, CG9114, CG9171, CG9175, CG9205, CG9281, CG9328, CG9331, CG9399, CG9406, CG9416, CG9436, CG9521, CG9547, CG9593, CG9663, CG9667, CG9674, CG9705, CG9717, CG9743, CG9776,
CG9784, CG9795, CG9801, CG9815, CG9837, CG9849, CG9896, CG9902, CG9920, CG9921, CG9932, CG9945, Charon, chas, chb, Chc, Chchd2, Chchd3, Chd64, CheB38c, CheB42c, CheB93b, cher, CHES-1-like, chic,
chif, chinmo, chk, CHKov1, CHKov2, chn, chrb, Chro, Chsy, Cht2, ci, cib, cic, cindr, Cip4, Cipc, Cirl, Cka, CkIIbeta, ckn, Cks85A, Clbn, Clic, CLIP-190, Cln7,
clu, cn, CNBP, cnc, cnn, cno, Col4a1, comm, comm2, comt, Con, conv, Coop, Coq4, Coq9, cora, corn, coro, Cortactin, corto, Cox17, COX5B, COX6B, COX7AL2, COX7C,
COX8, Cp110, cpa, Cpes, Cph, cpo, Cpr, Cpr72Ec, Cpsf160, CR10102, CR41440, CR43142, CR43158, CR45716, crb, crc, CrebA, CrebB, Crk, croc, crol, crp, Csk, CSN4, CSN7,
Csp, CstF64, csw, ct, CtBP, Cth, Ctl2, Ctns, ctp, Ctr9, ctrip, CtsB, CtsF, CtsL1, cu, cue, Cul5, cv, cv-2, cv-c, cv-d, cwo, CycB, CycC, CycD,
CycE, CycG, CycH, CYLD, Cyp1, Cyp12a5, Cyp12b2, Cyp18a1, Cyp310a1, Cyp4e1, Cyp4e2, Cyp6a13, Cyp6a17, Cyp6a20, Cyp6a23, Cyp6a9, Cyp6v1, Cyp6w1, Cyp9c1, Cyp9f3, cype, Cypl, CysRS, cyst, Cyt-b5,
Cyt-b5-r, Cyt-c-p, Cyt-c1, D, D19A, D19B, D2hgdh, da, Daao1, Dab, dac, Dad, dally, dan, danr, dao, dap, daw, Daxx, Dbct, dbr, dco, Dcp-1, DCTN2-p50, Debcl,
Dek, del, Delta, deltaCOP, Den1, Desat1, Det, Df31, Dfd, Dg, Dgk, Dgp-1, Dh44-R2, Dhc64C, Dhit, Diap1, Dic1, Diedel, Dif, dikar, Dip-B, DIP-epsilon, Dis3, disco, disco-r,
dl, dlg1, Dlg5, Dlic, Dll, dlp, dmGlut, dmpd, dmrt99B, dmt, Dmtn, DnaJ-1, DnaJ-H, dnc, dnk, dnr1, dnt, Doa, Doc1, Doc2, Doc3, dock, dod, dome, Dp,
Dp1, DPCoAC, Dph5, Dpit47, Dpm3, dpp, Dpp10, dpr1, dpr14, dpr18, dpr19, Dr, Drak, Drat, dre4, Dredd, Drep1, Drep2, Drep4, Drgx, drk, drl, drm, drn, Droj2,
Dronc, drongo, drosha, Drp1, Drsl6, Dscam1, dsd, Dsor1, Dsp1, dsx, dsx-c73A, DUBAI, Duox, dup, dve, Dyb, Dyrk2, Dyro, Dys, Dysb, E(bx), E(Pc), e(r), E(spl)m2-BFM, E(spl)m3-HLH,
E(spl)m7-HLH, E(spl)mbeta-HLH, E(spl)mdelta-HLH, E23, E2f1, E2f2, E5, ea, eas, east, Eb1, ebd1, ec, Echs1, EcR, ed, Edc3, edl, eEF1alpha1, eEF1gamma, eEF2, eEF5, eEFSec, Efa6, eff,
eg, Egfr, egg, egl, egr, eIF1, eIF2A, eIF2Bepsilon, eIF3a, eIF3b, eIF3h, eIF3l, eIF4A, eIF4E1, eIF4G2, eIF4H1, eIF5B, Eip63E, Eip63F-1, Eip74EF, Eip75B, Eip78C, elav, elB, elm,
Elp6, emb, emc, EMC5, EMC7, emp, EMRE, ems, en, ena, EndoA, Eno, ens, eRF1, eRF3, ergic53, erm, ERp60, ERR, esc, Esp, Esyt2, et, Ets21C, eve,
ex, exex, Exn, exu, eya, eyg, Faa, fabp, fal, Fancm, fand, Fas1, Fas2, Fas3, FASN1, fat-spondin, Fatp1, Fatp3, fax, FBgn0001981, FBgn0003328, FBgn0003888, FBgn0004364, FBgn0014002, FBgn0015393,
FBgn0019643, FBgn0021818, FBgn0025683, FBgn0025687, FBgn0026370, FBgn0028336, FBgn0028974, FBgn0028993, FBgn0029082, FBgn0029899, FBgn0033075, FBgn0035416, FBgn0035707, FBgn0036125, FBgn0036660, FBgn0037636, FBgn0037645, FBgn0038341, FBgn0040237, FBgn0050456, FBgn0050497, FBgn0058178, FBgn0086047, FBgn0086081, FBgn0259700,
FBgn0260388, FBgn0261014, FBgn0261353, FBgn0261381, FBgn0262511, FBgn0263039, FBgn0263740, FBgn0263755, FBgn0264751, FBgn0264816, FBgn0265180, FBgn0265191, FBgn0265434, FBgn0266421, FBgn0266441, FBgn0266452, FBgn0266526, FBgn0267912, FBgn0284250, FBgn0285962, fbl, fbp, fd102C, fd96Cb, Fdh,
Fem-1, fend, FER, Fer1HCH, Fer2LCH, Fhos, Fic, Fie, Fili, Fim, Fit1, fj, Fkbp12, Fkbp14, fkh, fl(2)d, flfl, Flo2, flr, flw, Fmo-2, Fmr1, fng, fog, foi,
fok, for, form3, FoxK, foxo, fra, fray, frc, frj, Frl, fru, fry, fs(1)h, fs(2)ltoPP43, Fsn, ftz-f1, fu, Fuca, FucT6, Fur1, fwd, fy, fz, fz2, fz3,
fzr, G9a, Gadd45, Gale, galectin, galla-1, Galphaf, Galphai, Galphao, Galphaq, Galt, GAPcenA, Gapdh1, Gapdh2, Gart, garz, gb, Gbeta13F, Gbp1, Gbp2, Gbs-70E, Gbs-76A, gce, Gclm, gcm,
gcm2, Gdap2, Gdh, Gdi, gdl, GEFmeso, geko, Gel, gem, geminin, Gen, Gfat2, Gga, Ggamma30A, Ggt-1, GILT1, Gip, gish, GLaz, GlcAT-I, GlcAT-P, GlcAT-S, GlcT, Gld, glec,
Gli, GlnRS, glob1, GLS, Glt, GluProRS, Glut1, Glut4EF, Glyp, Glys, GM130, Gmap, Gmppb, Gnptab, gol, Golgin97, Got2, Gp150, Gp210, Gp93, Gpat4, Gpdh1, Gpo1, gpp, Gprk2,
Gr5a, Gr94a, Gr97a, GramD1B, grass, grh, Grip, grk, GrlHz, grn, grnd, gro, grp, Grp170, grsm, Gs1, Gs2, gsb, gsb-n, Gsc, GstD1, GstD3, GstD4, GstD9, GstE11

Factor: AGO2 (Argonaute 2)
